Organism: Macaca mulatta
Source: Gene Ontology annotations
Aspect: biological process
Evidence codes: IBA biological aspect of ancestor; IEA electronic annotation; ISS sequence or structural similarity

Genes annotated directly (4):
- OPN1LW (opsin 1, long wave sensitive): involved in, IBA; IEA
- OPN1MW (opsin 1, medium wave sensitive): involved in, IBA; IEA
- OPN1SW (opsin 1, short wave sensitive): involved in, IBA; IEA
- RHO (rhodopsin): involved in, IBA; IEA; ISS

GO term: absorption of visible light
The reception of a (visible light) photon by a cell, visible light being defined as having a wavelength within the range 380-780 nm.
Identifier: GO:0016038
Parent terms: is a light absorption
